# LY3154885

Organism: Homo sapiens
Source: Probes & Drugs

Targets (5):
- DRD5 (dopamine receptor D5): cellular pActivity 6.04
- CYP3A4 (cytochrome P450 family 3 subfamily A member 4): cellular pActivity 5.5
- CACNA1B (calcium voltage-gated channel subunit alpha1 B): biochemical pActivity 5.21
- HTR2B (5-hydroxytryptamine receptor 2B): biochemical pActivity 6.0
- DRD1 (dopamine receptor D1): allosteric modulator; biochemical pActivity 7.93; cellular pActivity 7.86
